# FOXM1 transcription factor network

Organism: Rattus norvegicus
Source: NCI-Nature Pathway Interaction Database, Enrichment Map gene sets
Note: members projected from human orthologs

Genes (34):
- Aurkb (aurora kinase B)
- Brca2 (BRCA2, DNA repair associated)
- Ccna2 (cyclin A2)
- Ccnb1 (cyclin B1)
- Ccnb2 (cyclin B2)
- Ccnd1 (cyclin D1)
- Ccne1 (cyclin E1)
- Cdc25b (cell division cycle 25B)
- Cdk1 (cyclin-dependent kinase 1)
- Cdk2 (cyclin dependent kinase 2)
- Cdk4 (cyclin-dependent kinase 4)
- Cdkn2a (cyclin-dependent kinase inhibitor 2A)
- Cenpa (centromere protein A)
- Cenpf (centromere protein F)
- Chek2 (checkpoint kinase 2)
- Cks1b (CDC28 protein kinase regulatory subunit 1B)
- Crebbp (CREB binding lysine acetyltransferase)
- Esr1 (estrogen receptor 1)
- Etv5 (ETS variant transcription factor 5)
- Fos (Fos proto-oncogene, AP-1 transcription factor subunit)
- Foxm1 (forkhead box M1)
- Gsk3a (glycogen synthase kinase 3 alpha)
- Lama4 (laminin subunit alpha 4)
- Map2k1 (mitogen activated protein kinase kinase 1)
- Mmp2 (matrix metallopeptidase 2)
- Myc (MYC proto-oncogene, bHLH transcription factor)
- Nfatc3 (nuclear factor of activated T-cells 3)
- Onecut1 (one cut homeobox 1)
- Plk1 (polo-like kinase 1)
- Rb1 (RB transcriptional corepressor 1)
- Skp2 (S-phase kinase associated protein 2)
- Sp1 (Sp1 transcription factor)
- Tgfa (transforming growth factor alpha)
- Xrcc1 (X-ray repair cross complementing 1)
